Organism: Saccharomyces cerevisiae S288C
Source: Gene Ontology annotations
Aspect: biological process
Evidence codes: IBA biological aspect of ancestor; IDA direct assay; IEA electronic annotation; IGI genetic interaction; IMP mutant phenotype

Genes annotated directly (22):
- SEC14 (phosphatidylinositol/phosphatidylcholine transfer protein SEC14): involved in, IDA PMID:10848624; IDA PMID:2215682; IMP PMID:2215682; IDA PMID:2407740
- OSH7 (oxysterol-binding protein related protein OSH7): involved in, IDA PMID:23934110
- OSH6 (oxysterol-binding protein OSH6): involved in, IDA PMID:23934110
- MDM35 (Mdm35p): involved in, IDA PMID:27354379
- MDM10 (Mdm10p): involved in, IGI with CRD1 PMID:19556461
- EMC5 (Emc5p): involved in, IMP PMID:25313861
- SAM37 (SAM complex subunit SAM37): involved in, IMP PMID:21299651
- UPS2 (Ups2p): involved in, IDA PMID:27354379; IBA
- MMM1 (ERMES complex subunit MMM1): acts upstream of or within, IMP PMID:29279306 | involved in, IGI with CRD1 PMID:19556461; IMP PMID:19556461
- PDR16 (phosphatidylinositol transporter): involved in, IDA PMID:10848624; IGI with PDR17 PMID:9890948; IMP PMID:9890948; IEA
- MDM12 (ERMES complex subunit MDM12): acts upstream of or within, IMP PMID:29279306 | involved in, IGI with CRD1 PMID:19556461; IBA
- UPS3 (Ups3p): involved in, IBA
- SFH5 (Sfh5p): involved in, IDA PMID:10848624
- EMC3 (ER membrane complex subunit EMC3): involved in, IMP PMID:25313861
- CSR1 (Csr1p): involved in, IDA PMID:10848624; IBA; IEA
- UPS1 (Ups1p): involved in, IBA
- EMC2 (Emc2p): involved in, IMP PMID:25313861
- PDR17 (phosphatidylinositol transporter): involved in, IDA PMID:10799527; IDA PMID:10848624; IGI with PDR16 PMID:9890948; IMP PMID:9890948; 1 more
- EMC4 (chaperone EMC4): involved in, IMP PMID:25313861
- MDM34 (ERMES complex subunit MDM34): involved in, IGI with CRD1 PMID:19556461; IBA
- EMC1 (Emc1p): involved in, IMP PMID:25313861
- EMC6 (Emc6p): involved in, IMP PMID:25313861

Genes annotated directly: involved in, IEA (8):
ATG2 DRS2 DNF1 DNF2 VPS13 NEO1 CSF1 DNF3

Complexes and other annotated entities (1):
- Endoplasmic Reticulum Membrane Complex: involved in, IMP PMID:25313861

Further genes annotated to more specific terms (13):
RSB1, ATG9, LEM3, IST2, KIN82, FPK1, PSD2, CDC50, POR1, YNR048W, ANY1, TCB3, AIM25

GO term: phospholipid transport
The directed movement of phospholipids into, out of or within a cell, or between cells, by means of some agent such as a transporter or pore. Phospholipids are any lipids containing phosphoric acid as a mono- or diester.
Identifier: GO:0015914
Parent terms: is a lipid transport; is a organophosphate ester transport
Child terms with annotated genes: aminophospholipid transport (9); phospholipid translocation (16); intermembrane phospholipid transfer (7)
